# PMC11106741__F2

Organism: Homo sapiens
Source: Harmonizome dataset PFOCR Pathway Figure Associations 2024
Set type: pathway
Association: protein-pathway associations extracted from figures in published literature
Measurement: association by literature curation

Esc, a compound with potential anticancer properties, promotes apoptosis and inhibits the proliferation of tumor cells (Pathway Figure Optical Character Recognition, )

Genes (10):
JAK1, KEAP1, HNRNPA1, SP1, JAK2, CTNNB1, MTOR, STAT3, CCND1, IGF1

Study: PMC11106741
Link: https://pfocr.wikipathways.org/figures/PMC11106741__F2.html
